# Ectopic ossification familial type

Organism: Homo sapiens
Source: Enrichr library Rare Diseases GeneRIF ARCHS4 Predictions
Set type: genes associated with a disease
Resource: https://www.ncbi.nlm.nih.gov/gene/about-generif

Genes (200):
RECK, EPAS1, SCARF2, CDC42EP1, MYO1D, KIRREL1, ITGB1, CAVIN1, KDELR2, CALU, SPARC, NIBAN2, PTK7, MMP14, COL3A1, MARVELD1, CCDC80, NFE2L1, SNX9, SNX33, GREM1, LPAR1, THBS2, MRGPRF, RAB11FIP5,
CHPF2, BDKRB2, FBLN5, MXRA5, TAX1BP3, C1S, LAMC1, LRP10, CREB3L1, SEC24D, DAB2, FBLN1, MRC2, LOXL2, ITGA11, FBN1, SYDE1, STC2, LAMP1, GPR107, TMBIM1, B3GNT9, AFAP1, PDGFRA, TPM4,
CAPN2, CHPF, JCAD, COPZ2, CDC42BPB, BMP1, EXT2, TRAM2, NID2, PODN, LAMB2, TMEM184B, LTBP2, PLOD1, SCARB2, MYLK, RHBDF1, BGN, FBLIM1, NID1, HDLBP, LTBP1, SDF4, SSC5D, COL1A1,
PCOLCE, MMP2, SH3PXD2A, COL6A3, MXRA8, PCDHGA12, IGFBP6, FAM114A1, EMILIN1, LOXL1, ADAMTS2, TAGLN, CTHRC1, SLC9A1, HTRA1, SHC1, TGFBI, ITGB5, PTPRK, IGFBP4, PCDHGB5, PRRX2, NUCB1, LRP1, ALDH1L2,
OSMR, WNT5B, NDST1, PALLD, TIMP2, ATP8B1, SELENON, CDH11, SERPINH1, LAMB1, CAPNS1, CYBRD1, SURF4, COL6A2, SLC39A7, SLIT3, CD81, PLOD3, CYB5R3, CEMIP, PDGFRB, TMEM119, PXDC1, COL16A1, LASP1,
MFGE8, LIMA1, MYO1C, FN1, QSOX1, COL5A1, HEG1, ACTN1, LAMA4, MXRA7, GNG12, FSTL1, NBL1, GNA11, PARVA, INF2, FKBP10, COL1A2, KANK2, PXDN, CD248, C1R, ITGBL1, ADAM33, ZNF469,
PRRX1, CALD1, RRBP1, PAMR1, GAS6, EHD2, CKAP4, DDR2, RRAS, TWIST2, FKBP9, SLC12A4, PLXNB2, CD151, ADGRA2, MYOF, COL12A1, MYL9, FAM20C, FRMD6, MGAT4B, MYO1B, ZDHHC5, EXT1, POFUT2,
LOX, TEAD1, DKK3, COL5A2, VASN, LMNA, RCN3, FBLN2, ARHGEF17, PAPSS2, ADAM9, TMEM158, ISLR, SMPD1, CNOT12, ANGPTL2, SEC61A1, EVC, KCNK2, BCAR1, GPC1, EFEMP2, VEGFC, CLMP, SH3PXD2B
